Organism: Dictyostelium discoideum
Source: Gene Ontology annotations
Aspect: biological process
Evidence codes: IMP mutant phenotype

Genes annotated directly (1):
- rpkA (G-protein-coupled receptor family protein): acts upstream of or within, IMP PMID:22073313

GO term: positive regulation of defense response to bacterium
Any process that activates or increases the frequency, rate or extent of defense response to bacterium.
Identifier: GO:1900426
Synonyms: activation of defence response to bacteria; activation of defence response to bacterium; activation of defense response to bacteria; positive regulation of defence response to bacteria; positive regulation of defence response to bacterium; positive regulation of defense response to bacteria
Parent terms: is a positive regulation of response to biotic stimulus; is a positive regulation of defense response; is a positive regulation of response to external stimulus; is a regulation of defense response to bacterium
Regulates: positively regulates defense response to bacterium
